# PID_S1P_S1P2_PATHWAY

Organism: Rattus norvegicus
Source: MSigDB C2, Enrichment Map gene sets
Note: members projected from human orthologs

Genes (24):
Cdh5 Elk1 Fos Gna11 Gna12 Gna13 Gna14 Gna15 Gnai1 Gnai2 Gnai3 Gnao1 Gnaq Gnaz Irs1 Jun Mapk1 Mapk14 Mapk3 Mapk8 Pak1 Rac1 Rhoa S1pr2
